REACTOME_BBSOME_MEDIATED_CARGO_TARGETING_TO_CILIUM
Mus musculus, MSigDB 2026.2.Mm, Reactome pathways

BBSome-mediated cargo-targeting to cilium

Exact source: R-MMU-5620922

Members (23):
Arl6, Bbip1, Bbs1, Bbs10, Bbs12, Bbs2, Bbs4, Bbs5, Bbs7, Bbs9, Cct2, Cct3, Cct4, Cct5, Cct8, Lztfl1, Mchr1, Mkks, Rab3ip, Smo, Sstr3, Tcp1, Ttc8
